Curated Gene Ontology annotations of one organism
Evidence codes: ISS sequence or structural similarity

mitochondrial matrix (cellular component, GO:0005759)
- ETF1 (Electron transfer flavoprotein subunit alpha, mitochondrial): located in, ISS

Organism: Cryptococcus gattii WM276
